# calcium ion homeostasis (GO:0055074)

Organism: Homo sapiens
Source: miEAA, GO Annotations indirect mature

microRNAs (424):
hsa-miR-4784, hsa-miR-3619-5p, hsa-miR-204-5p, hsa-miR-4329, hsa-miR-4481, hsa-miR-661, hsa-miR-106a-5p, hsa-miR-5698, hsa-miR-330-5p, hsa-miR-2682-5p, hsa-miR-4311, hsa-miR-6514-5p, hsa-miR-557, hsa-miR-4649-3p, hsa-miR-6894-3p, hsa-miR-6499-3p, hsa-miR-3975, hsa-miR-3140-3p, hsa-miR-766-3p, hsa-miR-4270, hsa-miR-548aa, hsa-miR-26b-5p, hsa-miR-6893-5p, hsa-miR-6754-3p, hsa-miR-4645-5p,
hsa-miR-513c-3p, hsa-miR-1470, hsa-miR-5703, hsa-miR-4430, hsa-miR-6802-3p, hsa-miR-6773-3p, hsa-miR-4673, hsa-miR-548au-3p, hsa-miR-6753-5p, hsa-miR-513a-3p, hsa-miR-4282, hsa-miR-146a-3p, hsa-miR-939-3p, hsa-miR-519d-3p, hsa-miR-6847-5p, hsa-miR-7978, hsa-miR-4468, hsa-miR-3158-5p, hsa-miR-548as-3p, hsa-miR-5193, hsa-miR-4537, hsa-miR-5681a, hsa-miR-623, hsa-miR-6807-5p, hsa-miR-518c-5p,
hsa-miR-8485, hsa-miR-92a-3p, hsa-miR-504-3p, hsa-miR-627-3p, hsa-miR-4722-5p, hsa-miR-4710, hsa-miR-7106-5p, hsa-miR-761, hsa-miR-7157-5p, hsa-miR-5571-3p, hsa-miR-4659b-5p, hsa-miR-4659a-5p, hsa-miR-2467-5p, hsa-miR-7703, hsa-miR-3652, hsa-miR-143-5p, hsa-miR-211-5p, hsa-miR-5690, hsa-miR-4510, hsa-miR-759, hsa-miR-520h, hsa-miR-4284, hsa-miR-4756-5p, hsa-miR-3161, hsa-miR-5006-3p,
hsa-miR-373-5p, hsa-miR-31-5p, hsa-miR-5010-5p, hsa-miR-625-5p, hsa-miR-593-5p, hsa-miR-4434, hsa-miR-6130, hsa-miR-4695-5p, hsa-miR-4732-3p, hsa-miR-6081, hsa-miR-103a-3p, hsa-miR-4773, hsa-miR-20a-5p, hsa-miR-6778-5p, hsa-miR-27b-5p, hsa-miR-6801-5p, hsa-miR-1275, hsa-miR-6715a-3p, hsa-miR-6824-3p, hsa-miR-877-3p, hsa-miR-3135b, hsa-miR-6822-3p, hsa-miR-3191-5p, hsa-miR-6720-3p, hsa-miR-384,
hsa-miR-6129, hsa-miR-4509, hsa-miR-6770-5p, hsa-miR-4683, hsa-miR-4733-5p, hsa-miR-140-3p, hsa-miR-6838-5p, hsa-miR-5582-5p, hsa-miR-190a-3p, hsa-miR-4766-5p, hsa-miR-654-5p, hsa-miR-4771, hsa-miR-2114-5p, hsa-miR-3914, hsa-miR-6825-5p, hsa-miR-18b-3p, hsa-miR-6882-3p, hsa-miR-6829-3p, hsa-miR-612, hsa-miR-15a-5p, hsa-miR-3941, hsa-miR-1911-3p, hsa-miR-1273h-3p, hsa-miR-590-3p, hsa-miR-6746-5p,
hsa-miR-1205, hsa-miR-4290, hsa-miR-208a-5p, hsa-miR-4310, hsa-miR-412-3p, hsa-miR-3609, hsa-miR-149-3p, hsa-miR-6086, hsa-miR-6766-5p, hsa-miR-4797-5p, hsa-miR-96-5p, hsa-miR-6165, hsa-miR-4299, hsa-miR-92a-2-5p, hsa-miR-6734-3p, hsa-miR-7111-5p, hsa-miR-338-5p, hsa-miR-3606-3p, hsa-miR-4668-3p, hsa-miR-3188, hsa-miR-3622b-5p, hsa-miR-6754-5p, hsa-miR-192-5p, hsa-miR-5699-3p, hsa-miR-1301-5p,
hsa-miR-4668-5p, hsa-miR-215-5p, hsa-miR-510-3p, hsa-miR-199a-5p, hsa-miR-760, hsa-miR-6845-5p, hsa-miR-23b-3p, hsa-miR-4763-3p, hsa-miR-5008-5p, hsa-miR-3148, hsa-miR-6760-5p, hsa-miR-423-3p, hsa-miR-525-5p, hsa-miR-371a-5p, hsa-miR-4456, hsa-miR-3978, hsa-miR-4775, hsa-miR-556-5p, hsa-miR-6808-5p, hsa-miR-6747-3p, hsa-miR-4472, hsa-miR-372-5p, hsa-miR-6089, hsa-miR-3622a-5p, hsa-miR-548ap-3p,
hsa-miR-410-3p, hsa-miR-3714, hsa-miR-1261, hsa-miR-6792-3p, hsa-miR-500b-3p, hsa-miR-1-3p, hsa-miR-548q, hsa-miR-4447, hsa-miR-561-5p, hsa-miR-3613-3p, hsa-miR-3166, hsa-miR-4448, hsa-miR-494-3p, hsa-miR-4647, hsa-miR-6730-3p, hsa-miR-4651, hsa-miR-4742-5p, hsa-miR-6804-5p, hsa-miR-3201, hsa-miR-1825, hsa-miR-766-5p, hsa-miR-718, hsa-miR-485-5p, hsa-miR-4779, hsa-miR-4728-5p,
hsa-miR-6513-3p, hsa-miR-106b-5p, hsa-miR-34b-3p, hsa-miR-6805-3p, hsa-miR-24-3p, hsa-miR-3150b-3p, hsa-miR-4294, hsa-miR-6769b-5p, hsa-miR-873-5p, hsa-miR-6776-3p, hsa-miR-93-5p, hsa-miR-342-5p, hsa-miR-1226-3p, hsa-miR-6832-3p, hsa-miR-6830-5p, hsa-miR-1233-5p, hsa-miR-4469, hsa-miR-6870-5p, hsa-miR-1296-3p, hsa-miR-4441, hsa-miR-5586-3p, hsa-miR-4471, hsa-miR-196a-3p, hsa-miR-183-5p, hsa-miR-1827,
hsa-miR-4534, hsa-miR-4514, hsa-miR-1292-3p, hsa-miR-149-5p, hsa-miR-1247-3p, hsa-miR-1292-5p, hsa-miR-8079, hsa-miR-6731-5p, hsa-miR-6791-3p, hsa-miR-6742-5p, hsa-miR-4316, hsa-miR-4421, hsa-miR-4525, hsa-miR-6756-5p, hsa-miR-4793-3p, hsa-miR-7977, hsa-miR-6849-3p, hsa-miR-6819-5p, hsa-miR-1238-3p, hsa-miR-6821-3p, hsa-miR-6785-5p, hsa-miR-3973, hsa-miR-4306, hsa-miR-4777-5p, hsa-miR-6790-3p,
hsa-miR-4665-5p, hsa-miR-18a-3p, hsa-miR-16-5p, hsa-miR-501-5p, hsa-miR-17-5p, hsa-miR-4796-3p, hsa-miR-214-3p, hsa-miR-5197-5p, hsa-miR-6828-5p, hsa-miR-4692, hsa-miR-2115-5p, hsa-miR-4309, hsa-miR-199b-5p, hsa-miR-4277, hsa-miR-8082, hsa-miR-658, hsa-miR-1321, hsa-miR-541-3p, hsa-miR-4691-5p, hsa-miR-203a-3p, hsa-miR-195-5p, hsa-miR-6715b-5p, hsa-miR-4433b-3p, hsa-miR-548ay-3p, hsa-miR-326,
hsa-miR-765, hsa-miR-4791, hsa-miR-6762-5p, hsa-miR-7975, hsa-miR-8085, hsa-miR-8059, hsa-miR-4426, hsa-miR-665, hsa-miR-6502-5p, hsa-miR-4517, hsa-miR-646, hsa-miR-572, hsa-miR-4531, hsa-miR-6769a-5p, hsa-miR-449c-5p, hsa-miR-4699-3p, hsa-miR-377-5p, hsa-miR-548at-3p, hsa-miR-3194-3p, hsa-miR-6512-3p, hsa-miR-34c-5p, hsa-miR-6888-5p, hsa-miR-153-3p, hsa-miR-5004-3p, hsa-miR-1207-5p,
hsa-miR-4662b, hsa-miR-455-3p, hsa-miR-3187-5p, hsa-miR-5189-5p, hsa-miR-517-5p, hsa-miR-6761-5p, hsa-miR-4664-5p, hsa-miR-4251, hsa-miR-1184, hsa-miR-596, hsa-miR-7-5p, hsa-miR-3198, hsa-miR-526b-3p, hsa-miR-6124, hsa-miR-208b-5p, hsa-miR-3180-5p, hsa-miR-1228-5p, hsa-miR-6879-3p, hsa-miR-6127, hsa-miR-3616-3p, hsa-miR-122-5p, hsa-miR-6720-5p, hsa-miR-3175, hsa-miR-10a-5p, hsa-miR-3924,
hsa-miR-561-3p, hsa-miR-4789-3p, hsa-miR-8057, hsa-miR-124-3p, hsa-miR-194-5p, hsa-miR-6856-5p, hsa-miR-640, hsa-miR-548t-3p, hsa-miR-5011-5p, hsa-miR-17-3p, hsa-miR-508-5p, hsa-miR-10b-5p, hsa-miR-6784-5p, hsa-miR-6749-3p, hsa-miR-660-3p, hsa-miR-6747-5p, hsa-miR-6764-3p, hsa-miR-6516-5p, hsa-miR-1289, hsa-miR-20b-3p, hsa-miR-6883-5p, hsa-miR-4739, hsa-miR-4293, hsa-miR-21-5p, hsa-miR-616-5p,
hsa-miR-423-5p, hsa-miR-4768-3p, hsa-miR-488-5p, hsa-miR-1285-3p, hsa-miR-520g-3p, hsa-miR-15b-5p, hsa-miR-512-3p, hsa-miR-510-5p, hsa-miR-608, hsa-miR-371b-5p, hsa-miR-5691, hsa-miR-424-5p, hsa-miR-4252, hsa-miR-4433a-3p, hsa-miR-4435, hsa-miR-584-3p, hsa-miR-6758-5p, hsa-miR-4723-5p, hsa-miR-1305, hsa-miR-6812-5p, hsa-miR-335-5p, hsa-miR-1270, hsa-miR-4470, hsa-miR-6771-5p, hsa-miR-6860,
hsa-miR-5693, hsa-miR-4667-3p, hsa-miR-4755-5p, hsa-miR-185-5p, hsa-miR-620, hsa-miR-940, hsa-miR-670-3p, hsa-miR-4516, hsa-miR-520a-5p, hsa-miR-4506, hsa-miR-4302, hsa-miR-107, hsa-miR-6133, hsa-miR-1324, hsa-miR-4644, hsa-miR-136-5p, hsa-miR-362-3p, hsa-miR-20b-5p, hsa-miR-1245a, hsa-miR-500a-5p, hsa-miR-4745-5p, hsa-miR-329-3p, hsa-miR-6737-5p, hsa-miR-599, hsa-miR-6851-3p,
hsa-miR-3664-3p, hsa-miR-193b-3p, hsa-miR-6837-3p, hsa-miR-944, hsa-miR-331-3p, hsa-miR-339-5p, hsa-miR-193a-3p, hsa-miR-7854-3p, hsa-miR-548ah-5p, hsa-miR-497-5p, hsa-miR-4268, hsa-miR-6772-3p, hsa-miR-1253, hsa-miR-4423-3p, hsa-miR-6827-5p, hsa-miR-34b-5p, hsa-miR-507, hsa-miR-4463, hsa-miR-603, hsa-miR-4269, hsa-miR-5588-3p, hsa-miR-1178-5p, hsa-miR-6884-5p, hsa-miR-3135a
